neurotransmitter loading into synaptic vesicle (GO:0098700)
Caenorhabditis elegans, WormEnrichr library Coexpression Predicted GO Biological Process 2018

Set type: genes predicted for the term from their co-expression with genes already linked to it

Genes (200):
ubc-17, cwp-5, twk-29, ckr-2, trp-1, rnp-9, nlp-1, unc-103, pdfr-1, odr-3, olrn-1, lgc-46, glc-3, npr-18, F10E7.9, unc-41, ist-1, gpa-2, unc-10, lgc-56, tmc-1, flp-9, cpna-5, camt-1, madd-4,
jph-1, klu-1, lron-14, slo-1, avr-15, gar-1, mec-4, nlg-1, mgl-2, lgc-39, dop-1, unc-2, unc-18, trp-2, mec-1, flp-1, dyc-1, gbb-1, kcnl-2, dlk-1, nep-2, unc-104, rab-37, flp-11, cho-1,
daf-37, sad-1, snt-1, gbb-2, egl-10, M03C11.1, tag-180, egl-47, flp-12, lgc-57, slo-2, mca-3, dkf-2, ubc-21, kin-29, rab-3, lgc-41, lin-18, jnk-1, tpa-1, twk-17, cccp-1, pde-6, flp-18, avr-14,
unc-7, dyn-1, nhr-6, kvs-1, tyra-3, ncx-4, gpa-7, pck-1, madf-9, egl-36, npr-3, clip-1, tom-1, snt-4, tbc-16, mgl-3, saeg-1, snt-7, dgk-1, kcc-2, hlh-30, ckk-1, twk-39, egl-2, dop-5,
kin-1, unc-58, sng-1, aat-5, cha-1, npr-28, qui-1, daf-5, snt-3, unc-80, snn-1, aex-3, pde-3, ptl-1, tax-6, lgc-50, dat-1, rbf-1, trk-1, grk-2, nca-2, bug-1, amt-3, plc-1, scd-2,
glr-3, npr-27, mod-1, cka-2, egl-21, rimb-1, ceh-24, ceh-18, npr-16, nlp-14, unc-77, sta-1, acr-19, unc-36, snt-5, pde-1, cmk-1, pept-3, gar-2, aldo-1, rga-6, cpna-4, cdk-14, nac-3, flp-7,
dop-2, unc-43, gpcp-1, egl-3, marc-5, unc-25, F21D12.3, K09E9.4, ser-4, cal-4, unc-13, lin-14, frm-3, unc-14, klu-2, ccb-1, sol-1, mef-2, cab-1, ida-1, ceh-17, acy-2, twnk-1, mec-18, glr-5,
sbt-1, F54C9.7, kin-2, gnrr-4, aex-2, flp-13, pde-4, unc-17, unc-8, unc-79, aex-6, unc-49, unc-64, gcy-15, tbc-8, cdka-1, dop-3, cfi-1, gpa-3, lgc-58, unc-9, egl-8, syd-1, hif-1, abts-3
